# antennal basiconic sensillum ab4

Organism: Drosophila melanogaster
Source: Alliance of Genome Resources curated wild-type expression

Antennal basiconic sensillum innervated by the dendrites of two olfactory receptor neurons, expressing Or56a and Or7a (Couto et al., 2005; Gonzales et al., 2021). It is about the same length as the large ab sensilla, but more slender, and has longitudinal rows of pores like those found in the small ab sensilla (Shanbhag et al., 1999).

Genes expressed here (3):
- Obp19a (Odorant-binding protein 19a): (adult stage, RNA in situ) PMID:27845621
- Obp28a (Odorant-binding protein 28a): (adult stage, immunohistochemistry) PMID:11754509; (adult stage, RNA in situ) PMID:27845621
- Or56a (Odorant receptor 56a): (adult stage, in situ reporter); (adult stage, in situ reporter) PMID:27845621; 1 more

Identifier: FBbt:00067004
Synonyms: antennal basiconic sensillum TB-2; thin basiconic sensillum of antennal segment 3
Parent terms: is a basiconic sensillum of antennal segment 3
